negative regulation of DNA biosynthetic process
Rattus norvegicus, Gene Ontology annotations

Any process that stops, prevents or reduces the frequency, rate or extent of DNA biosynthetic process.

Identifier: GO:2000279
Synonyms: negative regulation of DNA anabolism; negative regulation of DNA biosynthesis; negative regulation of DNA formation; negative regulation of DNA synthesis
Parent terms: is a negative regulation of macromolecule biosynthetic process; is a negative regulation of DNA metabolic process; is a regulation of DNA biosynthetic process
Regulates: negatively regulates DNA biosynthetic process
Child terms with annotated genes: negative regulation of telomere maintenance via telomerase (20)
Aspect: biological process
Evidence codes: IDA direct assay; IEA electronic annotation; IMP mutant phenotype; ISO sequence orthology

Genes annotated directly (13):
- Ahr (aryl hydrocarbon receptor): involved in, IDA PMID:12193573; IMP PMID:17952121
- Ankrd1 (ankyrin repeat domain 1): involved in, IEA; ISO
- Cdkn1a (cyclin-dependent kinase inhibitor 1A): involved in, ISO
- Chek1 (checkpoint kinase 1): involved in, IMP PMID:12429946
- Dach1 (dachshund family transcription factor 1): involved in, IEA; ISO
- Dnajc2 (DnaJ heat shock protein family (Hsp40) member C2): acts upstream of or within, ISO
- Dusp1 (dual specificity phosphatase 1): involved in, IDA PMID:10446064
- Gja1 (gap junction protein, alpha 1): involved in, IDA PMID:14702389
- Kcnk2 (potassium two pore domain channel subfamily K member 2): involved in, IMP PMID:23271285
- Niban2 (niban apoptosis regulator 2): involved in, IEA; ISO
- Nppc (natriuretic peptide C): involved in, IDA PMID:12746286
- Rgn (regucalcin): involved in, IMP PMID:11500948
- Tp53 (tumor protein p53): involved in, IMP PMID:11502571

Further genes annotated to more specific terms (19):
- Acd (ACD, shelterin complex subunit and telomerase recruitment factor)
- Pif1 (PIF1 5'-to-3' DNA helicase)
- Ctc1 (CST telomere replication complex component 1)
- Stn1 (STN1 subunit of CST complex)
- Dcp2 (decapping mRNA 2)
- Pot1 (protection of telomeres 1)
- Terf2 (telomeric repeat binding factor 2)
- Tent4b (terminal nucleotidyltransferase 4B)
- Hnrnpu (heterogeneous nuclear ribonucleoprotein U)
- Pinx1 (PIN2/TERF1 interacting, telomerase inhibitor 1)
- Ten1 (TEN1 subunit of CST complex)
- Nat10 (N-acetyltransferase 10)
- Gnl3l (G protein nucleolar 3 like)
- Pml (PML nuclear body scaffold)
- Exosc10 (exosome component 10)
- Hnrnpa1 (heterogeneous nuclear ribonucleoprotein A1)
- Hnrnpc (heterogeneous nuclear ribonucleoprotein C)
- Tinf2 (TERF1 interacting nuclear factor 2)
- Terf1 (telomeric repeat binding factor 1)
